GO term: Myb complex
Species: Rattus norvegicus
Database: Gene Ontology annotations
Description: A multisubunit complex consisting of Myb and other proteins that regulates site specific DNA replication, gene amplification and transcriptional repression.
Identifier: GO:0031523
Synonyms: Myeloblastosis proto-oncogene protein complex
Parent terms: is a nuclear protein-containing complex
Aspect: cellular component
Evidence codes: IBA biological aspect of ancestor; IEA electronic annotation; ISO sequence orthology

Genes annotated directly (4):
- Cltc (clathrin heavy chain): part of, ISO
- Flna (filamin A): part of, IEA; ISO
- Lin37 (lin-37 DREAM MuvB core complex component): part of, IBA
- Mybl2 (MYB proto-oncogene like 2): part of, ISO
